Organism: Homo sapiens
Source: miEAA, NPInter mature

microRNAs (1):
- hsa-miR-106a-3p

microRNA set: AC138150.4
